Organism: Mus musculus
Source: Gene Ontology annotations
Aspect: molecular function
Evidence codes: IDA direct assay; IEA electronic annotation; ISO sequence orthology

Genes annotated directly (1):
- Agxt2 (alanine-glyoxylate aminotransferase 2): enables, IDA PMID:27062388; IEA; ISO

GO term: (R)-3-amino-2-methylpropionate:pyruvate transaminase activity
Catalysis of the reaction: (R)-3-amino-2-methylpropanoate + pyruvate = 2-methyl-3-oxopropanoate + L-alanine.
Identifier: GO:0047305
Synonyms: (R)-3-amino-2-methylpropanoate aminotransferase activity; (R)-3-amino-2-methylpropanoate transaminase activity; (R)-3-amino-2-methylpropionate transaminase activity; (R)-3-amino-2-methylpropionate-pyruvate aminotransferase activity; (R)-3-amino-2-methylpropionate-pyruvate transaminase activity
Parent terms: is a transaminase activity
